SARS-CoV perturbation; 493 Down Genes from GEN3VA; Human Vero E6 cells; Accession: GSE30589 Platform: GPL570 Entry 3
Homo sapiens, Enrichr library COVID-19 Related Gene Sets 2021

Study: GSE30589
Set type: gene sets from coronavirus studies: infection signatures, host interactors and screen hits
Resource: https://maayanlab.cloud/covid19/

Genes (463):
NDUFA12 HSD17B10 CTSL ATG5 M6PR DLGAP5 DEPDC7 S100A11 HSPH1 PPIB SNX4 NAA35 SLC10A3 SNRPG TCEAL8 TDP2 EDF1 OST4 HSP90AB1 ITGB3BP ASF1A NAA10 TAF12 PDIA5 ISCA2
CSDE1 PTDSS1 PLXDC2 SGMS1 OSTC METTL9 GNG11 MTX2 BEX1 RPS6KA3 CHCHD10 EBPL UBE2S MAP4K3 FAM107B ERH HAT1 SDC2 MMP10 CNOT10 YBX1 SMARCA5 SH3BGRL KPNA2 APEX1
SMIM20 TOP2B LDHA PLGRKT TMED2 LDOC1 TIMP2 RAP1B TMSB10 GNL2 SLC25A15 MRPL15 OAZ1 GALNT7 COMMD8 NOC3L HDHD2 NDUFAB1 CENPW DYNLT3 KGD4 DERA RPL24 SSR2 CDC123
SERPINI1 PPA1 COPS5 SNX10 POP5 CHMP5 CRYAB VDAC3 MRPL13 FTL VAMP3 SPCS1 EIF3I GOLT1B DPY30 CRIP1 TMEM203 SUMO2 MGLL RNF128 CBX1 AKR1B1 SPIN1 TNFRSF21 ANP32E
MRPL34 GINS1 KPNA3 MRPL32 CCT3 PFN1 GAPDH TMEM50A LTA4H G3BP2 DONSON SNX7 RPS13 RPL30 MANBAL HOXB7 BABAM1 CDC7 ETF1 TTK SLC61A1 EZH2 PSMB3 GNAI1 NAA50
MAT2A GJA1 PPP1CC RPP40 MOB4 ERLN LYZ DHRS1 GTF3C6 CEP170 MMGT1 MRPL42 UBLCP1 NDUFA9 PRDX4 AP3S1 POLR2G TALDO1 HSPB1 DIABLO PCMT1 MRPL17 COX6B1 BCAS2 NOL11
PSME1 PSMA7 AQP1 MMADHC FNBP1L SEC11C LGALS1 MCEE PFKM MRPL2 VAMP7 BCAP31 NPM1 CAP1 MSH2 GNG5 GPX4 GHITM PSMC6 PFDN5 BUB3 TMEM14A DAD1 GLRX2 COX7A2
TRMT11 AIFM1 SEC11A RABAC1 RRM1 PSMD8 SKP1 ANXA5 POLE2 SNRPD2 CAPG HEBP2 PRPS1 ALAS1 OCIAD2 SLC44A3 YWHAQ NHP2 MCUR1 SUPT16H TMX1 RPS5 RAN HTATSF1 RPAP3
MTERF3 UCHL3 PPP2R1A EPCAM ARMCX6 SNRPB AHCY OXSM TMEM243 SRP9 CRIP2 SEC61G MMS19 GPX1 MRPL46 TUBA1A TMPO EMG1 BANF1 ASNSD1 C1D RUVBL1 UBE2C STEAP1 ARFIP1
LYSMD2 CD63 CDC20 MRPS30 MICU2 SLC25A39 BZW1 FAM8A1 CAV1 CMC1 ISCU SLC25A5 PRC1 NOP10 ORMDL2 GLO1 KCTD9 YWHAB PAM PRKAR2B LACTB2 CD81 PJA2 AIDA PLP2
STAG2 PITPNB PPP3CA SRP54 SYNCRIP PARK7 C1QBP BOLA3 EMC2 HAUS1 HSF2 FKBP1B DYNLT1 KRT18 ACTL6A HMGB1 ROMO1 NDC80 ST13 RPS25 FGF13 PSMA4 STK39 WDR83OS WDR12
DBF4 LYSET PFN2 DYNLL2 JTB ZDHHC6 UBE2G1 MRPL16 MND1 IMMP1L EIF2A PLS3 UXT EIF3E UQCRH CCNA2 CLDN2 DBI SLC39A10 PSME2 CHRDL1 PRIM1 UBQLN2 HSPE1 DCK
BZW2 SEC24B ZNF593 FABP5 TMBIM4 PGRMC1 PSMD14 NAA20 RALA LSM7 SH3BGRL3 LAPTM4A RPS17 NFU1 PRDX1 TIPIN SRP19 TUBG1 RPS8 MAD2L1 SUSD5 HMGN3 SUCLA2 UQCRC1 POLR2J
EPDR1 DAP3 ZMAT2 HSD17B2 UBQLN1 TUFM NUP93 CYP20A1 GMNN DKC1 UBL5 ARL6IP5 HEBP1 ELOVL7 CXXC5 NUP37 MAGT1 CKS1B UQCRQ BEX2 ARMCX2 CRYZ CAPNS1 RBBP7 TMEM258
CFL1 AHSA1 UBE2D2 TSLIG1 KIF20A ITM2B SARNP PIGF RFC4 TMEM185B MIF SSR4 LAMB1 DCTN6 PSMA6 S100A13 SERINC1 ACTR10 DPYSL2 ATP6V0D1 HMGN4 SCG5 ANKRD39 LAP3 RBX1
BNIP3L PSENEN PA2G4 PUS7 BNIP3 CERS2 MECR MORF4L1 CDC16 DYNLL1 TRAM1 IPO5 SOD1 USO1 ATRAID GNPDA2 NDUFS2 PRPF3 PDCD10 MPLKIP PTMA CISD1 NME1 UBE2K LEO1
PTTG1 UBA3 GSKIP ABCB10 DDX1 PPT1 CIB1 SPC25 DHX40 NUP107 SYPL1 FAM216A PSMA1 SPINT2 RBBP8 USP1 TUBB6 TSPAN6 EID1 PGAM1 NAE1 VDAC1 SUMO1 CBR1 PAPOLA
PSMB6 NDUFV2 CDC26 NDUFA1 EBNA1BP2 SNRPA RPL36AL SLAIN1 NIT2 ANP32A NELFE MRPL1 TXN PCBD1 PIGP UBE2Q2 SRSF9 CCT7 ETHE1 AP2M1 PNPT1 RPN2 MAGED1 NOP58 ADSL
SSB MAGOH SLC9A6 CORO1C CCND1 PSMB4 NUF2 PSMD1 PTGFRN NDUFA8 MRPS35 AMD1 ZNHIT3
